# positive regulation of NLRP3 inflammasome complex assembly (GO:1900227)

Organism: Rattus norvegicus
Source: miEAA, GO Annotations indirect mature

microRNAs (4):
rno-miR-181c-5p rno-miR-199a-5p rno-miR-27a-3p rno-miR-350
